# Ganglioside GT1b (d18:0/14:0)

Organism: Homo sapiens
Source: Harmonizome dataset HMDB Metabolites of Enzymes
Set type: metabolite
Association: protein-metabolite associations by manual literature curation
Measurement: association by literature curation

Genes (39):
PIGZ PIGA CD1B PIGX PIGS NPC2 GLTP GBA2 GPAA1 PIGW PIGM PIGL PIGG PIGN B3GNT5 B3GALT5 CD1C PIGF PIGY PIGU PIGK PLEKHA8 PIGC CD1E PIGO
GBGT1 GLTPD2 PIGT PIGP CD1D PIGV GM2A PIGH PLEKHA8P1 CPTP PIGB CD1A LBP PIGQ

Link: http://www.hmdb.ca/metabolites/HMDB11963
